regulation of synaptic membrane adhesion (GO:0099179)
Rattus norvegicus, miEAA, GO Annotations indirect mature

microRNAs (2):
- rno-miR-24-3p
- rno-miR-350
